# tail withered WBPhenotype:0000230

Organism: Caenorhabditis elegans
Source: WormEnrichr library Phenotypes WormBase 2018
Set type: genes associated with a phenotype

Genes (14):
unc-39, smc-4, iglr-2, can-1, tat-5, let-19, unc-34, paqr-2, rac-3, cam-1, mau-4, rac-2, kle-2, capg-2
